ZBTB32 (zinc finger and BTB domain containing 32)
Homo sapiens, ChEA3 tissue library, osteoblast

Content: genes co-expressed with the factor in samples of this tissue

Co-expressed genes (300):
CSPG4P11, RPS20P15, RP3-453I5.2, AC074375.1, TRAJ5, CTD-2381F24.1, PCNAP1, COX6CP15, RP13-461N9.2, SMG1P1, OR52D1, IPO8P1, IGHV2-5, RP11-666A8.11, IGKV1-5, RPL17P17, FAM204CP, H2AC20, TAS2R8, AIMP1P1, RTL1, ILF2P1, RP11-505P4.5, ZNF460, H4C2,
SNX2P2, RP11-17G11.1, GPR22, AC007327.6, RP11-525G12.1, RP11-292B8.2, TAS2R9, RP11-420B22.2, H2AC15, ZNF805, TAS2R46, OR7E13P, AC004076.9, KRT18P31, LINGO3, HSPD1P11, RP11-631M6.3, LARP4P, RP11-272L13.4, LGR6, RP1-102G20.4, H4C5, DAOA, RP11-351O1.4, RP11-272L13.2,
RP11-263C24.3, RPL36AP48, RPL26P9, AC003989.4, RP11-767L7.1, IGHV4-34, TCP11L2, TBCAP2, RP11-397P13.6, RP11-307N16.6, RP11-410C4.2, OR2A2, NEK10, KLHL24, KLHL11, OR10AA1P, OR7E159P, HLA-Z, EML2, RPL9P16, AC000367.1, AP004289.2, RP4-777G9.1, RP11-108A14.2, SNRPGP18,
ELOBP4, PRR13P1, PHB1P2, BMS1P22, KRT18P60, RP11-3K24.3, PM20D1, RP11-1195F20.7, UHRF2P1, H4C16, RAB37, GSTA10P, RP11-8L18.3, CTB-159G17.4, RP11-322D14.1, RP11-354B3.1, CATSPERT, AMFR, DUSP12P1, CFL1P3, AC140076.1, RP11-176H8.1, RP5-879K22.1, STON2, H2AC7,
ANKRD30BL, KCNJ13, RP11-445J14.1, CCDC7, H4C4, HSBP1P1, TIGD1, AC005086.3, RP11-201O14.1, AC016549.1, ENO1P3, RP3-520B18.1, RP11-154D3.1, RP11-2J18.1, H4C6, CTD-2008O4.1, GUSBP9, TTC34, DST, HRNR, H1-4, RP11-506H20.2, RP11-384A12.1, HLA-DPB2, RP11-157K17.5,
SRMP2, RP11-5N19.3, OR7E2P, RP11-277I20.2, SMG1P3, APOBEC4, RP11-20L24.1, CTD-2146O16.1, RP11-1J11.1, PLCG2, RP11-680L20.1, CHCHD4P5, RP1-261D10.1, AP000769.1, RP11-477L16.2, B3GAT1, GPR137C, SUMO2P14, H2BC3, RP1-34B20.21, RP11-420K10.1, ZNF717, RIMBP3C, SPATA31G1, DNAJC19P8,
KATNBL1P2, POMK, AC069213.4, KRT8P46, DYNC2H1, WDR86, OMG, SLC25A47P1, RPL18P10, CREBRF, NDUFB4P1, RP11-317B17.4, RPS26P21, HIPK3, DUTP7, RPS16P5, ANKRD36C, AC005042.2, RP11-486G15.1, TBL1XR1, FZD5, GPR18, MTRNR2L10, SAMM50P1, RP1-66H9.1,
KRT8P44, MTRNR2L8, CDHR5, RPL3P6, SLC4A7, RP11-71C5.2, OFD1P17, ZBTB20, GS1-115G20.2, KIAA0825, AC004945.1, NFU1P2, OR52B1P, H2AC21, MRPL37P1, RP11-162A12.3, SHOC1, RBM15, RP5-916O11.3, TRAPPC2P2, TRIM17, PPP1R17, GDAP2, OR10A2, RP4-728D4.3,
RP11-428G5.7, LDHAL6B, FNIP1, H2AC19, LRRTM2, BIRC6, RP11-384L8.2, RP11-320P11.1, H4C3, RALGAPA1P1, H2BC4, ZNF442, RP11-81B10.2, LHFPL5, RP11-680G24.4, SLC35E2A, SLC1A6, RP11-532F6.2, RPL23AP32, VPS13C, VNN3P, H1-5, TAS2R63P, APLF, ZNF863P,
ZBED6, SOD2P1, AP3B2, FBXW7, TRPS1, MTRNR2L1, ZNF451, SMG1P4, PCDHGB8P, RPS3AP42, AP000857.2, MARK2P8, SMIM5, RP11-687F6.4, ANKRD36, RPL7P52, ZNF490, BMS1P7, CTC-422A18.2, MAPK9, RP11-16E23.4, GCSAML, ERVFRD-1, RPL12P20, LRBA,
PCDHGB9P, RP11-9J18.1, SWT1, RP11-44D5.1, RP11-453N18.1, RP11-673D15.8, RP11-170N16.2, CTC-527H23.1, OR3D1P, AC092881.1, RNF169, DIP2C-AS1, RPS26P5, MKRN5P, ZNF484, AC083875.2, ANKRD44, MTCO1P19, INSR, RP11-578F21.1, BLID, CTD-2339M3.1, ATL3, TMEM14EP, NDUFB5P2,
RP11-393I2.2, H2AC12, RP11-403I13.4, DPPA5P1, SLC2A3P2, HECA, RP11-124L9.1, EVI2A, MTRNR2L13, LPIN1, RP11-98J23.1, CYCSP23, DYRK1A, TMEM135, C19orf67, RP11-21M7.2, NANOGP5, KCND2, RP11-423E7.1, RPL13AP17, NBAS, RP11-329J18.4, UBE2Q2P16, RP11-467I20.4, CCDC171
